# ZNF354C (zinc finger protein 354C)

Organism: Homo sapiens
Source: GTRD 20.06
Method: at least one ChIP-seq meta-cluster of the factor in the promoter, -1000 to +100 bp from the transcription start site

Bound genes (16):
- RRN3P1 (RRN3 pseudogene 1)
- ENSG00000261332
- HAPLN2 (hyaluronan and proteoglycan link protein 2)
- ENSG00000267321
- HEBP2 (heme binding protein 2)
- CROCCP3 (CROCC pseudogene 3)
- SDC4 (syndecan 4)
- LUZP1 (leucine zipper protein 1)
- ENSG00000254929
- STAT6 (signal transducer and activator of transcription 6)
- WNT8A (Wnt family member 8A)
- STX4 (syntaxin 4)
- CWC25 (CWC25 spliceosome associated protein)
- NOL6 (nucleolar protein 6)
- ENSG00000225760
- RPL36 (ribosomal protein L36)
